microRNA set: CBR3-AS1
Species: Homo sapiens
Database: miEAA, NPInter mature

microRNAs (1):
- hsa-miR-106a-3p
